Signature: Lung_Carson04_56genes
Species: Homo sapiens
Database: GeneSigDB
Description: Table 3a. Response of NF-?B-inducible to camptothecin
Tissue: Lung
Study organism: Human
Platform: affy_U133A
Source paper: PMID 15026349, Table3a1

Genes (51):
ABCB1 BCL2A1 BDKRB1 BIRC2 BIRC3 CCL20 CCND1 CDKN2A CSF1 CSF2 CXCL1 CXCL8 F3 HLA-A HLA-B HLA-C HLA-E HLA-F HLA-G ICAM1 IFNB1 IL12A IL1A IL2 IL2RA
IL6 IRF1 LAMB2 MADCAM1 MMP1 MMP9 MYB MYC NFKB1 NFKB2 NFKBIA PSMB9 PSMD2 PTGS2 PTX3 SELE SERPINE1 SOD2 TAP1 TNF TNFAIP3 TP53 TRAF1 TRAF2 VCAM1
WT1
